Gene list: SIX5_A549_hg19_2 (part 2 of 2)
Species: Homo sapiens
Database: Harmonizome dataset ENCODE Transcription Factor Binding Site Profiles
Set type: transcription factor binding site profile
Association: gene-transcription factor binding site profile associations by binding of transcription factor near transcription start site of gene in cell line
Measurement: transcription factor DNA-binding by ChIP-seq

Genes, continued:
TPRN, MIR1915HG, TMEM101, COPS6, CCND1, CCDC80, AIFM1, KLHL18, SELENOF, SNHG7, MIR3960, LRRC40, MRPL44, ALKBH2, ZBED5, GUSB, AZIN1, BCDIN3D, SAMD10, BRAP, ZNF460, HADHA, WIPF2, MAF1, TYSND1,
SACM1L, CENPA, RDX, METTL1, ACAD8, PIGL, ADGRL1, AAR2, MYORG, MAP3K7, ANGEL2, ASAP2, SNAP47, HAP1, RPL35, SPNS1, KAT6B, BBLN, H3C14, RBBP5, POLR2E, HSPBP1, MIR3178, RO60, D2HGDH,
FADS1, LIN7C, RNF135, PSMG3, METRN, DOCK5, SHLD1, MUTYH, SNORA84, LOC646903, TSFM, H4C2, PI4KB, UBE2M, STAU1, MED22, PTRH2, MRPS25, ZDHHC5, OGT, EIF3L, FGD6, RNF187, SBDSP1, TOB2,
LRRC45, METTL15, TRMT1, CYP46A1, CCT7, MRPS14, ADAM10, ADSL, CNOT6, KAT2A, VTI1A, AURKA, NUP214, FBXO36, RPAIN, MIR589, DHX40, FIG4, GALNT4, XPNPEP3, ANAPC7, LOC646862, ZNF34, POGZ, PTPN23,
YIPF2, ZFP90, ATF1, ASB3, AGBL5, TMED5, POM121C, SMARCD2, HS2ST1, AZI2, CENPN, CFAP61, MISP, TMEM258, GTF2H3, ARHGAP1, CEBPZ, ZNF296, FOXO4, NR1H3, OXNAD1, JADE1, RRN3, TIGD1, TMEM39A,
SNAR-A2, ZNF451, CSE1L, MIR3153, NDUFC2, GTF2H2C_2, EZH1, INVS, BAZ2A, DMXL1, APOM, SULT1A3, CASP9, LEMD2, CRBN, CAPRIN1, PLEKHJ1, RPUSD4, FKBP3, ZNF568, ZKSCAN2, ZNF599, ZNF574, ORC4, SLC35E1,
SNAP25, ZMPSTE24, TEFM, LOC440600, GLB1, STRN, GINS1, TTC14, MIR4754, SEC23IP, ZSCAN32, ATPAF2, TMEM147, PYGO2, FTH1, DNM2, PPP1R12C, POLRMT, CES2, ATP6V0D1, ZSCAN2, POMT2, PMS2P5, CBX1, TDG,
NAPA, ZNF770, PPIL2, PIGB, STAT2, ALG8, BLOC1S3, CHFR, BYSL, TSNAX-DISC1, STX5, LLGL1, AFG1L, MGRN1, KHSRP, TAF8, ZBTB40, LGMN, SEPHS1, ZNF331, SH3BP5L, WDR89, EFHD1, PLPP6, ATAD2B,
GRB7, USF2, CDC123, CHMP4B, ZBTB17, UBTF, GAPVD1, RPS3, CCDC124, RMRP, SYS1-DBNDD2, GTF2I, DEDD2, WDTC1, VIRMA, ARFIP2, HSPA9, GSG1, ALG3, NDE1, TADA3, DDX55, MPDU1, MTMR8, IGF2BP3,
RMI1, ITPR1, MRFAP1, RPS9, SLC71A2, TRMT61B, ARRDC1-AS1, DCPS, SCNM1, DCP1A, H4C3, ID2, VTRNA1-1, RSL24D1, MRPS26, RBCK1, DROSHA, LAS1L, NDUFA10, SEC14L1, DCAF6, UBE3B, TEN1, COMMD1, MYL6B,
STK36, PRPSAP1, MON1A, SLC3A2, EEF1G, RPL7L1, OXLD1, DUSP3, DNAJC25-GNG10, MORF4L1, RND1, PPP1CB, SDR39U1, EXOSC5, ZNF174, SOX13, IREB2, STOML2, ZNF394, GORASP2, CCAR2, PPP4R3B, TVP23C-CDRT4, MRPL58, MTMR11,
NFKBID, TRIM16L, PCGF6, ATG101, CARF, YEATS4, LINC00265, PKD1, IDE, INO80E, RPL7A, SYNJ2BP-COX16, TSACC, CCDC191, EEF1D, FLCN, TRIAP1, OTUB1, UTP18, SART3, SHB, RPL9, ALOXE3, RAD50, DELE1,
LOC100270746, CABLES2, COPS4, MORN4, CAPN10, SPTBN4, RBM6, ATPSCKMT, CPOX, RABL3, THUMPD1, NEK8, GINS3, SUPT4H1, CWC27, EHD3, CNOT10, GTSE1-DT, TMEM209, PPP6R3, MAPKAPK5, ARHGDIA, ATRAID, BICD2, ING5,
NOP53, LOC613038, TMEM256, SMG7, SNHG10, ECPAS, FAAP100, RPL37, PICK1, SALL4, USP48, SNORD101, KCNN3, ATP5MC2, SLC35C1, ZNF165, ROCK2, GGA3, MIR3913-2, UBE2Q2, DFFB, EIF1B, FANCC, PRCC, GLI1,
BCKDHA, TBC1D15, SPRTN, PCLAF, DOHH, RPL8, TARBP2, PARP2, MIR4727, MSTO1, S100A13, CDIN1, LSM10, ALS2, SNORA7A, UBB, FOXJ3, MTAP, MIR3651, KLHL11, CSNK1D, MRPL48, ZNF546, PPP1R35, VKORC1,
PRP4K, UIMC1, H3C2, H3C15, EIF5, RNF41, S100A3, MRPL43, ENDOV, VPS13B, SULT2B1, RABEPK, NDUFA11, MAP3K10, SASS6, TRIM52, SNORD104, MIR615, ADAMTS10, TFPI2, KRT8, EIF3D, SNRPE, ZNF652, MYADM,
CSTF2T, PLCD3, ZNF223, WASF1, TRIM4, UCKL1, MAN2C1, ARRDC3, ING4, XPO6, STYXL1, ADAT3, COXFA4, SNAR-A8, SNORD74, NEURL4, JRK, RPL10, TARDBP, ENO1, CSTPP1, SSNA1, PFN1, SUCO, PPIB,
SIRT3, PLEKHB2, TAMM41, DNAAF3, TRIP11, KCTD15, KIF20A, PANK3, BSG, TOR1A, CDIPT, UBE2D1, SLC25A32, WDR70, DRG2, TIMELESS, FBXO24, CACTIN, EPN1, AGGF1, ERH, CD164, LRSAM1, ZNF155, MRPL46,
PAN2, KMT5C, PILRB, MNT, ZMAT5, CCDC47, TAX1BP1, VMA12, LOC100506469, CCDC18, ORMDL2, CFAP52, CKS2, YOD1, VRK3, COX16, SNORD49A, MIR554, HIRA, RBM8A, NAIF1, THRAP3, RPS24, RWDD1, NOP16,
ARIH1, TRAPPC6A, GRPEL2, RPL3, EIF4A2, BOLA2B, TUT1, ZNF304, FEN1, DHX33, PPM1G, ZNF607, SMPD3, POLE3, NASP, BTAF1, AKAP10, RUVBL2, ATF6, BMPR2, NAPB, KAT8, UQCR10, ISL2, MIR92B,
NABP1, PMS2, FBXW2, MBLAC1, HELQ, CYTH2, TBC1D17, EPB41L4A-AS1, RHOF, ZNF461, PTPN11, GEMIN8P4, POLR2L, FBXL18, PIAS3, TAF6, GPN1, POLR3E, GLRX5, ZNF775, SNORD22, C3orf38, SNRPD2, SNRNP27, RBM18,
TXNDC15, CNOT4, AUP1, VPS11, RPL22, PRKD2, TRIM35, POLR1H, TSNARE1, SCFD1, TPR, CYSTM1, SEMA3C, PHF21A, LOC100505715, STMP1, RPL4, LRRC59, AIMP1, ZNF837, AXL, CTDSPL2, RAD1, ZKSCAN4, TFE3,
ETV2, SUMF1, AMIGO2, MVK, LINC01547, RNF20, LOC100507564, CDC42EP2, MMAB, MRM1, NUCLEOLIN, CENPO, ZDHHC6, THAP6, TSEN54, PRPF8, RPL23, NUBP2, TRMT2A, BROX, ANP32A, PKM, OXSR1, MIR3912, AP2S1,
UQCRC2, EME2, CREB3L4, LYSMD1, CCNI, CEP250, POLR3B, FAM117B, PSMB5, BBS9, NDUFB9, PANK1, GOLGA3, NOLC1, EXOC2, ZNF570, ZNF497, DDX5, ANKRD24, UBE2Z, DDX11, CYBC1, H2BC14, WBP1L, EXOSC3,
ITSN1, COPS8, ZNF517, PPP1R14B, MCEE, PPTC7, CDK5RAP3, RBM5, ACP6, CPEB4, SLC38A1, WDPCP, NUP88, IFT52, MIR3917, PSMD10, PET100, LANCL2, SEMA4B, SUGCT, IMPDH2, CEP44, ARSK, DDX1, MRPS34,
AKT1S1, SNHG32, SNORA50C, NKAP, GBA1LP, MAP4K1, SIRT2, ZNF2, DDX49, CHUK, DDX39B, TUBB3, KYAT1, PACRG, HNRNPK, SRCIN1, VIPAS39, ADCK1, SNAPC5, RCC1, YIF1B, MAML1, USP36, BCL9L, FMNL3,
RPL18A, PPP2R3C, POLR1A, PPFIA3, TXNL4B, WDR74, ESCO2, SPINT2, ZNF71, ZNF326, HDAC1, BUB1B, MAX, SNORD27, RACK1, LOC284009, LOC653486, NDUFAF3, IRGQ, U2SURP, LSM14A, SMG8, LINC02875, ACAD11, MIR23AHG,
PDXDC2P-NPIPB14P, ARID2, JPT1, TIPARP-AS1, SLC2A4, SMCR8, CCDC163, NUDCD1, CATSPERD, BAX, CCDC174, EPN2, SOCS5, PEF1, FIRRM, H4C15, CATSPERG, IER5L, NUP85, TACC3, LOC100286922, TRAF2, HARS2, COG2, SNRPA1,
MTMR14, FEM1A, PPIL1, SLC27A4, MPRIP, MED20, UQCRH, ARL6, KICS2, CYB5D1, ZFAS1, NBR1, COQ7, ERO1B, PAFAH1B2, EIF4A3, MTR, INAFM1, ATAD5, GIN1, ATP5MF, TNFRSF12A, RPP25, SPRED3, LSM14B,
IMP3, CBX3, XRCC4, CDK2AP2, ELL3, SRD5A1, SNHG1, MRPL42, DCAF1, PNPO, FSIP1, GGH, H2BC17, SNORA48, LUC7L2, UBE2A, SNORA9, ACTR3B, THAP4, GAR1, ILK, SLC17A5, CALM2, NOL8, PRCP,
TTC21B, MLH1, DBF4B, AXDND1, MICOS13, PSMD11, ZNF30, WBP4, BRMS1, GPRASP3, RALGAPA2, IAH1, FBXW9, POLQ, TATDN1, PFAS, CDC23, PIGU, MYO19, CTIF, GEMIN6, COA5, WDR18, HSCB, H2BC10,
CPAP, ZNF585B, GTF2A1, TRMT10B, RBM41, LSG1, DPCD, NAB2, SNORD30, LONP1, GNA13, EMC4, ZNF526, UBOX5, GRIPAP1, NUF2, ATP6V1D, ADORA2B, SDHAP2, TOMM70, MIR4687, BECN1, RBBP6, DARS2, NUDT1,
SMUG1, WASF2, ZBTB5, LOC100270804, CENPH, SLC45A4, EFNA5, LINC00862, DIAPH1, HSPE1, LOC100128398, WDR33, MRPL10, PTDSS1, CDK9, H2AC25, LINC00235, ABHD15, MLF2, NDUFS8, ZMYND8, NIBAN2, C8orf44-SGK3, CSNK1A1, ZNF628,
TMEM183A, SPAG8, DMAP1, ETFDH, TTC16, CELF1, ZNF324, MIR320A, TPGS1, TIMM50, KCTD5, ALDH4A1, WDCP, COPE, HSPE1-MOB4, GTPBP10, HEXIM2, DNAJC2, GUCD1, ZNF252P-AS1, SNORD61, GLUD1, CALCOCO1, ESF1, CGB7,
MRPL38, GSS, ORMDL3, AHSA1, PSMA3-AS1, ESRP2, TAF2, CCNB2, INTS12, NECAP2, EDC4, S100A10, SRCAP, PANK2, SNORD110, MEA1, RETSAT, FAM20B, SNX27, H2BC18, MELK, ABCB8, COL1A1, M6PR, FASN,
PHF14, DNAJC25, PIH1D2, BDH2, COQ8B, PGGT1B, XAB2, SNRNP70, DUSP14, EDRF1, WDR75, RRP8, PLEKHA8, RPS8, GPATCH2, DNAJB9, CLASP1, PLOD2, LRTOMT, SNAR-B2, TIMM22, TMEM59, SARNP, NR2C1, MADD,
SMARCE1, SLC25A38, AP3M1, BUD31, SNHG12, RPIA, LINC00652, C15orf40, ZBTB3, POC1B-GALNT4, ZFYVE28, HDAC7, KAT5, ODR4, SPRED2, CGGBP1, PMM2, PFDN5, SYVN1, PHLDA2, RFX5, ZNF263, NIP7, PSD, JARID2,
GATB, AURKB, TBC1D2, CUL4A, POLR2J, AP2B1, SPAG5, ELAC2, AAGAB, C11orf24, LIN37, GFM2, ZDHHC14, HBP1, RAB5B, LIG3, DXO, PEX14, THG1L, POLR3G, FKBP1A, HIRIP3, CSDE1, MLLT10, PAPPA,
TEN1-CDK3, POLD1, EEF2K, TPRKB, ECE2, PCM1, PHKA2, LOC148413, UBE2F, PABPC1, PRKAR1B, SET, MRPS18C, PRDM10-DT, LCORL, CRK, WDR5B, CASKIN2, H4C8, TBCK, PIGT, METTL16, MCM10, GAPDH, CDK5RAP2,
GNL3, FBL, PTPRH, RAB30, SF3B4, RAB10, FKBPL, ABCA15P, LOC150776, ZC3H6, FOXK2, TRAPPC2B, SEC11C, KDM2B, XRRA1, ADM, EPC1, INPP5B, POGLUT2, FAM133B, NCOA3, CCPG1, FBXL20, NOP56, SNORD114-29,
TIMM9, RPS15, RNASEK, PTDSS2, MAIP1, TCERG1, TFEB, TPBG, ZNF213, MYNN, FGF7P6, LRP6, EIF3E, SEPTIN7P2, FTSJ1, MIR3180-5, TRIM41, TIPARP, JTB, HOXC4, PSIP1, ARHGEF1, NDUFAB1, MTG1, PIGO,
DCUN1D5, SLC25A5, SNORA64, ANLN, RFWD3, PRDX3, KPNA2, SNAR-A12, CCDC157, ENKUR, MBD5, HAUS6, AP2A1, IKBKG, GLG1, ABCF2, CTR9, NDUFAF1, PARL, LRRC49, FLJ13224, THYN1, PSMD9, HCFC1, ZNF684,
NDUFA13, HAPSTR1, PSMA4, BLOC1S2, TMEM208, IGHMBP2, PEX13, MED7, GRN, SFPQ, COG4, DFFA, PNPLA6, MAMSTR, MIR3928, MEPCE, FASTKD2, ADK, SETD1B, CCT4, ATP5MG, DNAJC22, SERPINH1, PEX3, PIERCE1,
DZANK1, PPM1L, CCDC85B, SLC25A11, SLC35E2B, UBXN4, RBBP9, ERLEC1, TMEM120B, UBFD1, FASTKD5, INSIG2, GMCL1, ZNF778, MIR1908, GTF2IRD2B, ZNF502, ZFAT, RBM22, ZNF222, KLHDC4, RUSC2, DDX59, PRMT3, DDX25,
C1D, SLC44A1, ISY1-RAB43, FAM162A, ZNF668, C19orf47, MRPL54, WASL, SNORD96A, SRXN1, PLCB4, ARPC5L, ZNF134, BORCS5, SOX12, C6orf89, TMEM138, CSTF1, RBL2, TACO1, PCGF2, RNASEH2C, TRIM28, ZC3H4, GPRC5C,
ETAA1, KDELR1, STXBP4, SPR, SNORA21, KRT7, TNPO3, ZNF879, SYT5, MUL1, ZFP91-CNTF, USP40, MYG1, GRK4, FMC1, PTGES2, TRA2A, TMPO, RBM19, LRRC47, TRAPPC13, RMND5B, ZNF500, DNAAF5, MYO9B,
LOC644656, ISOC2, TRMO, RCCD1, ESRRA, MRPL50, DRC8, RPL11, PRKAA1, ZKSCAN1, MED13L, GPR108, DDX47, NXNL2, SHF, JMJD6, B3GNT1, RTEL1, PAK1IP1, AGK, KCNG3, TYW5, RPL10A, DDTL, MTMR4,
TMEM106B, SPAG9, SMIM5, SAP30BP, SEC24C, FIS1, PFKM, TRMT6, CYP2S1, NPRL2, TRMT112, ZNRD2, ZNF449, HSPB1, HACD2, CCNC, SNAR-C1, WDR11, SLX1B-SULT1A4, EIF4E, MXD3, UGGT2, AIRIM, RAD9A, FUNDC1,
DNAJC16, EEF1A1, TSLIG3B, TMBIM4, SETMAR, FEM1B, NFE2L2, ZNF140, IER5, COX7C, DCAKD, SPATA17, LMNA, MPLKIP, ZNF205, MIR22HG, RND2, MTTP, MRPL2, COL8A2, PRDM10, UQCRQ, ITGAV, SNX1, KNSTRN,
SRRT, DYNC2I2, TXN, LAMP1, DNAJC7, ZNF384, RAB11A, DDX54, CNP, ZNF337, COQ8A, PPWD1, CASC3, VMA22, SNORD35B, LOC100289361, XRCC5, POLR2A, DNAJB5, TMED10, PIP5KL1, SOCS3, MYBBP1A, PURB, PRKCSH,
EGR1, DDX41, PTOV1, HYKK, NVL, TRIM25, COA1, FBXO28, SHLD2, TIMM21, GDAP1, TSR1, LNP1, TRA2B, CDC25A, ASTE1, SNAR-A13, WASHC2C, CDCA3, LOC439994, LTO1, SLC7A5, SNORA14B, CDK17, MED16,
ZDHHC12, TTC4, DHX30, CCT2, H4C14, SNORD55, UROS, PRDX5, ZNF830, PGS1, UBE2T, CNOT11, CTDP1, NCDN, LMAN2L, SLC38A6, SNHG15, TRMT13, SMG5, PREB, B4GALT7, RPS21, ACP2, ECSIT, ZNF181,
ZNF512, MRPL52, INTS7, CCDC86, NSD3, ATAD2, ANAPC13, AMD1, GLB1L, STMN1, RNF167, DDX20, PSMB6, RDH10, KIAA0586, TMX2-CTNND1, EXOC5, TRAPPC12, DNAAF19, ZNF484, MPV17, TIMM10B, SLC35B4, VTI1B, NAA20,
BAG5, MED19, MDH1B, MIR4651, FNTB, HEATR1, SASH1, COPS2, FAM222B, NFXL1, TERC, IARS1, USP39, FDXR, DNAJC9-AS1, VPS50, CAST, RBMX, GSTZ1, MIR21, NME3, RNF121, SLC9A1, ADIPOR2, TMEM187,
AMN1, RNF123, NAGPA, ATXN7L3B, PIAS1, ASB7, VPS41, LOC100289511, ZNF707, SUPT6H, MDC1, LOC652276, CLPTM1, POLR2H, ECD, LINC00473, RHNO1, CLPX, HDAC5, MIR4519, PTCD1, WDR12, NDRG1, CHMP3, RPS20,
RPS3A, SNRPD1, LOC153684, ZFYVE19, LPXN, NFATC3, RUMY1, RPL5, MON2, MAP2K6, TOMM40L, SART1, CCDC25, ERAP1, FDPS, CDC40, THSD1P1, NUDT19, SERBP1, YWHAG, MAZ, NSL1, RTEL1-TNFRSF6B, HAUS4, SEC11A,
NUAK2, C12orf60, ZNF114, OSCAR, DPM1, LAMTOR1, PARPBP, POLR2J3, SDHAF2, LRRC8A, N4BP2L2, H2BC13, ARPC5, RAD23A, PANK4, IRF2BPL, LOC286190, PSME3, RMND5A, SLC35B1, THAP1, SNRPB, MIR181A2HG, HDAC4, SLC39A13,
TAB3, TOMM7, PIH1D1, LOC100132356, ZNF398, GEMIN4, CCDC28A, SMC3, C2orf68, NUCB1, RANBP10, KIAA0319L, IQCH, RPS4X, BZW1, FTO, ING3, MAPK7, SLC35G6, LDHA, CEBPB, ZNF776, SYS1, RSBN1L, TAS1R1,
IPO8, PPP1R9B, FASTKD1, ASH1L, RFX1, MSH2, NELFA, RRAGA, PMF1-BGLAP, PDK2, ZC3H3, MIR4258, TFB1M, GIPR, ZNF250, FBXL19, RAD51AP1, DYNC2LI1, PIGM, ADAT2, RAB3C, PIK3R3, MYOF, WRAP73, MRPL55,
PON2, SRP19, CCDC90B, GYS1, PTRH1, TSPAN4, BTF3, TOX4, DCTN1, TRPC4AP, S100A2, GABPA, RBM14-RBM4, DYNLRB1, CFL1, TM2D1, RGL2, SNF8, PSMD5, MLLT6, CTDSP1, UTP6, TM9SF1, CHM, ACTB,
LOC100287042, RBM26, COQ10A, SMAD6, SNX8, OTUD6B, ENOX2, ATG4B, YBX1, LOC100294362, CEMP1, ZNF761, RAB13, ALG10, C5orf34, ZFP36L1, GMPPA, KRT80, SRSF11, SINHCAF, NFYC, ITGB1BP1, NUP98, NGDN, AKAP1,
EID3, FBXO48, PPP1R15A, PDE12, DCTN5, ZFYVE1, ZNF615, TMEM18, WDR55, METTL26, MAP1LC3B, CXCL2, SNORA17A, TAGLN2, BORCS7-ASMT, IGSF9, ANAPC5, SMN2, TTC1, ZZEF1, ELF3, PASK, RILP, RIC8B, QPCTL,
THNSL1, COTL1, DCTN4, RAB5C, ANG, RITA1, MTRF1, TIMMDC1, LRRK1, KCTD9, LIAS, SRSF2, IFT38, TUBG1, TRAK2, CCDC57, PRR11, SMPD4, PNPT1, DPH2, SDAD1, SNAR-C2, RNU11, MIR200C, TCP11L1,
SPATA2, RDH14, FARS2, PPP4C, PDCD2L, DPM3, TMEM160, TARS2, FAM168A, FAM222A, CTTN, LYRM7, KIF18B, TEPSIN, RNF145, RNF32-DT, ZNHIT1, POLR2M, LOC554206, SF3B6, CLIP1, SNORD24, ZNF226, POC1B, SRP68,
IFT56, TOMM20, GTF3C4, SH2B1, WRNIP1, USP34, NUP35, GPR107, NUDT8, RSRC2, MTO1, ASB6, STIM1, ZNF446, TGFB1, FOXRED1, TP53, GTF3C2, ATXN1L, ZNF436-AS1, RAD51B, ORC1, TTLL3, ZNF189, ZNF576,
MRPL35, SIRAL1, ZNF518A, GGCT, SNORD18A, DDX28, RPA2, GNRHR2, CPEB3, TMEM131, FCHO2, CIC, HJURP, CRAT, SLX4IP, ARID4A, PPP1R21, TKFC, KHK, NEDD8, MYLK-AS1, BDNF-AS, NDUFAF5, DPY19L3, TMEM107,
MIR1292, IFRD2, ZNF573, TBC1D19, PRKAB1, ST20-AS1, AVPI1, SND1, NUDT13, POC5, ANKRD40, TRDMT1, CNOT1, ZNF79, EPM2AIP1, TAF5, CLU, ZNF283, RABGGTB, HSPB6, GLT8D1, IPO7, LYPLA2, C19orf53, NDUFAF8,
MIR33B, FASTK, CHMP1B, DEPDC1B, H2AZ2, RAB29, MBOAT7, COX14, SLC25A19, HSD17B14, NDUFV1, RPL39, SNORD12, TUFM, STAG1, EIF3G, ZWILCH, ZDHHC16, MIR4472-2, WDR62, MLX, FAM234B, AMZ2P1, ZNF81, FBXO45,
LAMTOR5, ZNF774, MED18, LUC7L3, SETD9, HNRNPD, SMYD5, WASHC5, ID3, RRM2, MROH8, CAD, PHACTR4, SNORD25, CCDC97, KIFBP, CCT5, ZNF470, RPL15, PRR12, UNC45A, GARIN5A, SLC25A53, SPRY4, NME4,
MCL1, GNB2, TSPAN15, TTC41P, RPL26L1, TMEM179B, RAB1A, ERLIN1, PCLO, PRORP, MSL1, NKAPP1, EIF1AD, APLP1, EEF1AKMT3, ZNF324B, LINC01011, MLLT11, ZNHIT3, NECTIN3, FGL1, RAVER1, TUBGCP5, NFATC2IP, CCNL1,
UBE2J2, DENND4A, PPIL4, GTPBP8, GAN, DCPH1, SLC30A6, GOLGA1, TUBGCP6, ZNF829, HMGB2, TMEM230, EIF2D, ALG10B, LOC645513, ADPRS, RRS1, SELENOT, SIRT6, MIR31HG, NEURL2, VHL, ATG12, CDCA4, UTP3,
CCDC22, PAFAH2, GAS5, SLC38A7, MRPS12, LOC100379224, ERICH6, CAAP1, TRUB1, LMBRD2, WWOX, THADA, KIF11, ZNF251, MRPL32, INTS8, NLK, PHF13, UBXN8, PACC1, SNORD77, ARL4A, JUP, MRPS2, SNX16,
WDR87, SYT3, TSEN2, FOXM1, ZNF274, GGNBP2, ZNF688, CPSF3, WDR73, TTBK2, ASPH, BFAR, UBE2N, HAUS5, CWC22, ATN1, MEIOB, DUSP6, PEX39, RSAD1, USP32, ZNF782, INCENP, DDIT3, FAM149B1,
SERPINI1, SLTM, SUCLG1, PEA15, CDCA2, SMG7-AS1, EED, SPHK2, STAG3L3, USP47, KDM4C, BTRC, MEIOC, CDK16, DIS3L2, HIKESHI, RPS6KB2, FAM185A, TLCD2, SP3, KRTCAP2, SPSB2, NCEH1, SIX5, PSMC2,
STT3B, ZNF507, COIL, ATF5, LINC01816, MCM4, RBMS2, PDIA5, RPS7, ADSS2, CHTOP, RNF139, SGO1, LOC727710, ADO, TMEM11, RPL29, PHF23, HOXB7, AP5Z1, HASPIN, CTU2, TM4SF1, HGS, TTC31,
HAGH, MINK1, MRPS23, FBXO38, SACK1E, IPO11, WDR38, LRRC46, RPL22L1, RPL34, BLCAP, ABCC1, MET, RPLP1, LINC00273, TMEM45A, MEIS1, CRIPT, POM121, OSGIN2, SESN2, AGO2, LYRM4, TPD52L2, ZC3HC1,
UGP2, ATP6V1F, HPD, SUGT1, PGM2L1, DLG4, IPPK, ZNF224, ETV4, ZNF689, EIF2B3, EXD1, PEX26, PJA2, VPS53, ZNF606, CNOT8, SETDB2, RNASEH2A, RIOK2, NDUFA12, KIFC2, LOC643770, PARS2, SF3A3,
NDUFB1, CDC37L1, ABTB2, ACTR2, PPOX, POLA2, TMPPE, UQCR11, INO80C, SLC25A6, C12orf43, USF1, NUP37, ZNF229, CIRBP-AS1, NBN, SNORD15A, CEP290, KIAA1143, MIR937, ZNF772, MPND, DGUOK, RNF34, C2CD5,
MIR425, ZNF143, CALM3, TP53I13, TTI2, ZNF787, SKIDA1, ST3GAL1, TPI1P2, SLC39A9, TRIM65, CLDN12, NDUFA2, CHURC1, BOLA2, KIAA0753, ZER1, DNLZ, H2BC5, CCNYL1, CTSA, MIR638, TCF7L2, ZRANB2, PABPN1,
RFXANK, SNORD28, LOC286059, ZNF569, MIR636, MIR1538, STARD3, EARS2, HSPB9, ESR2, RAPGEF6, PSCA, PAPOLA, KIFC3, C16orf46, MIR3180-2, SFR1, WDR59, DDX11L10, HSF1, TEAD4, RAB2B, TMEM115, AHCYL2, DAB2,
CCDC142, POLR1B, MKKS, UEVLD, E4F1, TUBA1C, RPL26, TCHP, NOL11, NOC4L, DNAJC9, ZFR, RNASE4, RFC2, S100A6, MIR4781, TMEM216, YIF1A, CDK11A, MAK16, GADD45GIP1, COASY, FAM89B, ACACA, ZNF268,
DAZAP1, ZNF207, RPL31, LOC100093631, BLZF1, RDH11, THUMPD3, NCSTN, STXBP5, HEXA, RABGEF1, TMEM186, ZNF513, DDX12P, SCYL3, MC1R, GTF3C3, GTF2E1, SLC25A10, FBXO8, NRDC, RPGRIP1L, NFKBIL1, IRF2BP2, DEPTOR,
SNRPC, PSMD14, STK10, PLD3, TUBD1, DPH7, TMED2, TRUB2, TMX2, DDX50, SERP1, DIDO1, TMEM116, IFTAP, VEZF1, H3C10, PA2G4, SNORA3A, MGC72080, RPS6KB1, ADCK5, FANCD2, ERCC6L2, CFAP20, MAPKAPK5-AS1,
NT5C3A, UBE2I, TOMM22, COQ5, LTAP1, NIF3L1, DPF1, PIN4, MIR3661, H4C16, BET1L, ATP6V1G1, SNRNP25, TMEM68, MIR30A, PSMD8, PHPT1, TMEM80, ZNF420, ADRM1, ZNF286A, CANT1, PAIP2, HARS1, HNRNPF,
TMEM129, CLDND1, NTAN1, B9D2, UTP25, LOC100129361, GRK6, CBY1, CDC42SE1, CLTC, PRRT2, PRPF3, TOPORS, FBXO9, ZNF45, H2AC13, GDE1, DLX1, ZDHHC2, ARL1, TMC7, SYNGR4, KMT2D, PSMB1, NEK9,
CDK13, STRA13, SPEN-AS1, PPP1R27, DCUN1D3, ZFP36, DMAC1, MIR191, WDR36, CRIM1, MRPL34, S100PBP, MTF2, SF3B3, KMT2E, GGCX, NUP155, HAUS8, METTL9, YBEY, ETF1, CEP95, CDIP1, VPS72, ANP32E,
DPAGT1, RAB1B, MSL3, BCAS2, MRTO4, SLC22A5, TP53I3, MYO1E, ASAH1, PSMD7, UBXN1, DR1, TMEM94, STAG3L2, CERT1, IFT81, RAB11B, TMEM245, SPCS2, PPP2CA, C19orf73, ESS2, VDAC2, BABAM1, PRKDC,
ZNF343, RNF185, LZTR1, HNRNPA1P10, SPPL2B, SNAR-A9, STK40, DTX2, MIR23A, DHX35, CIAO2A, RECQL5, HSPA8, SFT2D3, H2AC20, PUS1, SNORD29, LINC03042, SNIP1, MIR24-2, MLST8, DUS1L, ECH1, ZNF3, PCYT1A,
POP1, ITPA, SNAR-D, FAM114A2, SP4, MIR484, CACNA1G, ZNF622, HIC1, MIR4479, RNF103-CHMP3, EXOC6B, NAT10, GPR137, H2AC11, NKIRAS2, MED11, MIR150, SLC1A5, MOCS3, UBQLN4, CNTD1, SLC39A10, SLC19A2, TADA2A,
EPRS1, UBQLN1, NR2F6, CENPK, BCL2L2, CTNNBL1, SUMO2, GABARAPL1, PLGRKT, DUS2, RNASEK-C17orf49, GPBP1L1, RAD52, FBF1, MFAP3L, SNORD95, ZBTB25, CEP97, DNAAF8, LOC284080, SNORD114-28, HMGCS1, SNRPA, SEC61B, TCP11L2,
DLST, ZNF473, ZKSCAN5, ZBTB4, ZBTB1, TFB2M, CAMKMT, HNRNPA1, MRPS28, NDUFB3, ZBTB7B, DDX23, H2AJ, GHITM, FBXO5, RPS27A, TMEM242, SNORD49B, CDC26, RBM15, ANKRD36, CHAC2, DUSP28, RIMOC1, DNAJC27-AS1,
TAF15, MIEN1, RHBDF2, TOB1, SLC25A39, MIR3180-1, COA3, CCDC59, NDUFB5, PMF1, ST13, ZFP62, EDEM2, HIF1AN, LRP5, ZNF554, CBX5, TXNDC9, CEP57L1, TBX6, STRADB, FRS2, RPS6, DNAJB12, TTC32,
ZNF211, ZFP28, COMMD2, ALDH3A2, CD68, DHX38, OAZ3, PRPF4, ACADVL, RNF113A, TOR4A, ATP6V1G2, ZNF764, GPATCH1, PRKRA, RETREG2, NKAPD1, TMSB4X, TMEM143, ATP6V1A, RBM3, GALM, PAFAH1B1, BCAT2, KBTBD8,
ATG4C, TERF2, TSLIG1, HIGD2B, TIMM17A, SHPRH, GSPT1, FAM201A, SLC71A3P, PUS10, LINC00324, MRM3, HSPA4, NUP205, RPL18, KHDC4, FAU, MIR141, ZNF239, ITGB1, KIAA0825, FKBP1A-SDCBP2, ZNF76, PUF60, ZFYVE26,
COMMD5, CAPS2, SEPTIN7, RNF166, CPNE8, PSMB7, DNAJC14, NDUFS7, COX5A, NUTF2, CAB39L, ULK4, NDC1, COG1, LOC100507501, ITPKC, RNF25, PIGG, PLEKHM3, MTOR, LUC7L, NBR2, COMMD6, GTF2H1, SUZ12P1,
MIR935, ANAPC16, PRECSIT, C1R, PSENEN, MUC1, ETFA, IFT20, TPX2, KRT18, RPS13, MDH1, ZNF410, PCBD2, RTRAF, GMEB2, FANCM, ATAD3A, METTL18, RALBP1, INTS9, RPAP1, ZNF227, VPS9D1, SEL1L,
SELENOH, TROAP, TSTD2, SEC23B, DNAJC24, RIN1, PHRF1, EIF6, PELP1, PMS2P3, PRKCI, NSA2, COQ9, NOTCH2, KPTN, USP3, HYCC2, DNAAF10, NPHP4, MEGF8, ZFP37, PELI1, EIF4G2, HOXC6, SF3B1,
DKK1, LOC100630918, TTYH2, TOGARAM1, DHX9, H1-3, GATAD2B, PRMT1, NR1D1, MGME1, EIF5A, MKRN2, UBXN6, S100A4, ZCCHC4, BCCIP, GPD1L, GMFB, ZNF579, SYT7, H1-4, MRPL11, SNRNP200, HSPBAP1, GALR2,
ATG4A, SGSM2, CNOT9, CNST, NT5C, WARS1, CAPZA1, ZBTB10, TBC1D8B, GPATCH3, TUBA1A, LOC100506083, NOCT, RNU12, FBXW8, ARHGAP44, TOP3B, GTF2H2B, PMEPA1, PKP3, TIMP2, ZNF444, COMMD9, HSPA5, C12orf57,
AKR1B1, ATP5F1D, PLS1, POLL, RPL41, FMNL2, UXT, CEP41, SACK1D, ZNF84, GID8, DHX34, SCAND1, HECTD1, PCBP1, ZNF629, SNORD2, TIPRL, ZNF696, MEF2A, BCL6, COMMD4, CSRNP2, RBM28, EDEM3,
EFCAB7, VPS35L, ZNF169, CCDC51, MRGBP, EMSY, FOXA3, ZNF780A, TMEM256-PLSCR3, ZW10, MEIG1, SRBD1, DCAF11, THAP5, ARPC3, VEZT, PPP6C, PVR, ESPL1, MED23, RPL24, KDM3A, MIRLET7I, MED29, BANF1,
SECISBP2, AANAT, ZC3H15, SLC35A5, UBL7, TULP2, TCEANC2, GAB1, LMNB1, ADAT1, PCNP, ZNF33A, HSD17B4
